microRNA set: B cell proliferation
Species: Homo sapiens
Database: miEAA, miRPathDB GO Biological process mature

microRNAs (11):
- hsa-miR-34a-5p
- hsa-miR-224-5p
- hsa-miR-181a-5p
- hsa-miR-181c-5p
- hsa-miR-451a
- hsa-miR-572
- hsa-miR-503-3p
- hsa-miR-184
- hsa-miR-98-5p
- hsa-miR-582-5p
- hsa-miR-145-5p
